Joubert syndrome
Caenorhabditis elegans, Alliance of Genome Resources disease annotations

A ciliopathy that is characterized by congenital malformation of the brainstem and agenesis or hypoplasia of the cerebellar vermis leading to an abnormal respiratory pattern, nystagmus, hypotonia, ataxia, and delay in achieving motor milestones.

Identifier: DOID:0050777
Synonyms: JBTS; Joubert syndrome and related disorders
Parent terms: is a ciliopathy; is a cerebellar disease
Child terms with annotated genes: Meckel syndrome 10 (1); Joubert syndrome 30 (1); Joubert syndrome 1 (1); Joubert syndrome 13 (1); Joubert syndrome 14 (1); Joubert syndrome 15 (1); Joubert Syndrome 16 (1); Joubert Syndrome 18 (1); Joubert Syndrome 2 (1); Joubert syndrome 20 (1); Joubert syndrome 22 (1); Joubert syndrome 25 (1); Joubert Syndrome 26 (1); Joubert Syndrome 27 (1); Joubert Syndrome 28 (1); Joubert syndrome 4 (2); Joubert syndrome 6 (1); Joubert syndrome 7 (1); Joubert syndrome 8 (1); Joubert syndrome 9 (1); nephronophthisis 12 (1)
Evidence codes: IEA electronic annotation; IMP mutant phenotype

Associated genes (10):
- jbts-14 (Transmembrane protein 237 homolog): implicated, IMP PMID:22152675 | implicated via orthology, IEA based on TMEM237 (Hsa)
- mksr-2 (B9 domain-containing protein 2): implicated, IMP (tm2452) PMID:33234550
- inpp-1 (Inositol polyphosphate-related phosphatase domain-containing protein): implicated via orthology, IEA based on INPP5E (Hsa), inpp5e (Dre)
- arl-3 (ADP-ribosylation factor-like protein 3): implicated via orthology, IEA based on ARL3 (Hsa)
- che-12 (Crescerin-like protein che-12): implicated via orthology, IEA based on TOGARAM1 (Hsa)
- ref-2 (Zinc finger transcription factor ref-2): implicated via orthology, IEA based on Zic1 (Mmu)
- arl-13 (ADP-ribosylation factor-like protein 13B): implicated, IMP (gk513) PMID:20530210; IMP (tm2322) PMID:20231383
- mks-6 (C2 domain-containing protein): implicated via orthology, IEA based on cc2d2a (Dre)
- mks-2 (MecKel-Gruber Syndrome (MKS) homolog): implicated via orthology, IEA based on TMEM216 (Hsa)
- ift-74 (Intraflagellar transport protein 74 homolog): implicated via orthology, IEA based on IFT74 (Hsa)

Further genes annotated to more specific terms (15):
- tctn-1 (Tectonic domain-containing protein)
- mksr-1 (B9 domain-containing protein 1)
- F59G1.4 (LisH domain-containing protein;VQ domain-containing protein)
- mks-3 (Meckelin)
- ceph-41 (Rhodanese domain-containing protein)
- pdl-1 (Phosphodiesterase delta-like protein)
- tmem-138 (Transmembrane protein 138)
- mks-5 (Protein fantom)
- tmem-231 (Transmembrane protein 231)
- T06D8.2 (UVR domain-containing protein)
- K04F10.2 (Protein KATNIP homolog)
- ift-139 (Tetratricopeptide repeat protein 21 homolog)
- nphp-1 (Nephrocystin-1-like protein)
- mks-1 (MecKel-Gruber Syndrome (MKS) homolog)
- nphp-4 (uncharacterized protein)
